# AFG3L2

Organism: Homo sapiens
Source: Harmonizome dataset Pathway Commons Protein-Protein Interactions
Set type: interacting protein
Association: protein-protein associations from low-throughput or high-throughput protein-protein interaction data
Measurement: association by data aggregation

AFG3-like AAA ATPase 2. This gene encodes a protein localized in mitochondria and closely related to paraplegin. The paraplegin gene is responsible for an autosomal recessive form of hereditary spastic paraplegia. This gene is a candidate gene for other hereditary spastic paraplegias or neurodegenerative disorders. [provided by RefSeq, Jul 2008] (NCBI Entrez Gene Database, 10939)

Genes (1151):
AARS1, AARS2, AASS, ABCB7, ABCD1, ABCD3, ABCE1, ABHD12, ACAD9, ACADM, ACADS, ACADVL, ACLY, ACOT8, ACOT9, ACSL1, ACSL3, ACSL4, ACSL5, ACTA1, ACTB, ACTG1, ACTG2, ACTN1, ACTN2,
ACTN3, ACTN4, ACTR1B, ADGRF5, ADK, AGK, AGPAT5, AGPS, AHCTF1, AHCY, AIFM1, AIMP1, AKAP8, AKAP8L, ALAD, ALB, ALDH18A1, ALDH1B1, ALDH1L2, ALDH2, ALDH3A2, ALDH7A1, ALDH8A1, ALG1, ALPI,
ALYREF, AMBRA1, AP1B1, AP1G2, AP2B1, AP2M1, AP3B1, APEH, APMAP, APP, ARAF, ARCN1, ARFGEF1, ARFGEF2, ARHGAP4, ARHGEF2, ARHGEF7, ARL8A, ARL8B, ASPH, ATAD1, ATAD3A, ATAD3B, ATAD3C, ATG12,
ATG14, ATG16L1, ATG5, ATG7, ATL3, ATP1A1, ATP1A2, ATP1A3, ATP1A4, ATP1B3, ATP2A1, ATP2A2, ATP2A3, ATP2B1, ATP2B2, ATP2B3, ATP2B4, ATP4A, ATP5F1A, ATP5F1B, ATP5F1C, ATP5F1D, ATP5MF, ATP5MG, ATP5MK,
ATP5PB, ATP5PD, ATP5PF, ATP5PO, ATP6V1A, ATP6V1B2, ATP6V1H, ATR, ATXN10, ATXN2L, AUP1, AURKB, B3GNT1, BABAM2, BAG2, BAG6, BAX, BCAP31, BECN1, BSG, BTK, BUB3, BZW1, BZW2, C1QBP,
C3, CAD, CALM1, CALML5, CAMK2D, CAMK2G, CAND1, CANX, CAP1, CAPN2, CAPRIN1, CAPZA1, CARD9, CARS1, CAT, CCDC124, CCDC47, CCDC85C, CCDC9, CCNC, CCT2, CCT3, CCT5, CCT6A, CCT7,
CCT8, CDC37, CDIPT, CDK19, CDK2, CDKN2A, CEBPZ, CEPT1, CERS1, CHCHD1, CHCHD3, CHCHD6, CHI3L1, CHP1, CIP2A, CKAP4, CKAP5, CKB, CLASP1, CLCC1, CLGN, CLN3, CLPB, CLPP, CLPTM1,
CLPX, CLTA, CLTC, CNOT1, CNOT10, CNOT11, CNOT12, CNOT2, CNOT3, CNOT6L, CNOT7, CNOT8, CNOT9, CNP, COLGALT1, COMT, COPA, COPB1, COPB2, COPE, COPG1, COPG2, COQ8A, CORO7, COX15,
COX17, COX4I1, COX5A, COX6C, COXFA4, CPSF6, CPT1A, CPT2, CSDE1, CSE1L, CSTF1, CSTF3, CTNNA1, CTNNB1, CTPS1, CTPS2, CTSB, CUL4A, CUL4B, CYB5B, CYB5R3, CYC1, CYFIP1, CYFIP2, CYP51A1,
CYRIA, CYRIB, DAD1, DAP3, DARS1, DBN1, DBT, DCTN2, DDB1, DDOST, DDX20, DDX21, DDX28, DDX3X, DDX41, DDX5, DHCR24, DHCR7, DHRS7, DHRS7B, DHX15, DHX16, DHX30, DHX33, DHX9,
DIAPH1, DIS3, DLD, DLST, DNAJA1, DNAJA2, DNAJA3, DNAJA4, DNAJB12, DNAJC11, DNAJC7, DNAJC9, DNM1, DNM1L, DNM2, DNM3, DOCK8, DPM1, DPM3, DPYSL2, DYNC1H1, DYNC1I2, DYNC1LI1, DYNC1LI2, DYNC2H1,
DZIP3, E2F3, ECH1, ECI1, ECPAS, EEF1A1, EEF1A2, EEF1B2, EEF1D, EEF1G, EEF2, EFTUD2, EIF2S1, EIF3B, EIF3D, EIF3F, EIF3H, EIF3L, EIF4A1, EIF4A2, EIF4G1, EIF4G3, EIF5B, ELMO2, ELOB,
ELOC, EMD, ENOX2, EPHX1, EPRS1, ERAL1, ERGIC3, ERLIN1, ERLIN2, ESYT1, ESYT2, ETFA, EXOC5, FAF2, FAM120A, FAM162A, FAM186B, FANCD2, FANCI, FAR1, FARS2, FARSA, FASN, FASTKD1, FASTKD2,
FBXO6, FDFT1, FKBP8, FLAD1, FLNA, GADD45GIP1, GALK1, GANAB, GAPDH, GARS1, GART, GCN1, GDPD1, GEMIN4, GFPT1, GFPT2, GID8, GIGYF1, GLA, GLDC, GLUD1, GMPS, GNA12, GNA13, GNAI2,
GNAI3, GNAL, GNAO1, GNAS, GNAT3, GNB2, GNB3, GNPAT, GOLGA2, GPAM, GPAT4, GPD2, GRK2, GRK3, GRPEL1, GRSF1, GSPT1, GTF2I, GTF3C3, GTF3C5, GTPBP10, GTPBP2, GYS1, H2AC19, H2BC3,
HACD3, HADHA, HADHB, HARS1, HARS2, HAT1, HAX1, HDHD5, HEATR1, HEATR3, HECTD1, HELLS, HIPK4, HK1, HLA-C, HLTF, HM13, HNRNPC, HNRNPD, HNRNPDL, HNRNPH1, HNRNPH3, HNRNPK, HNRNPM, HNRNPR,
HNRNPU, HRNR, HSD17B10, HSD17B12, HSD17B4, HSP90AA1, HSP90AA2P, HSP90AA4P, HSP90AB1, HSP90AB2P, HSP90AB4P, HSP90B1, HSPA1B, HSPA5, HSPA6, HSPA8, HSPA9, HSPB1, HSPBP1, HSPD1, HUWE1, IARS1, IDH1, IDH2, IGF2BP1,
IGF2BP2, IGF2BP3, IGF2R, IGHA1, IGKC, IKBIP, IKBKB, IKBKG, ILF2, ILKAP, IMMT, IMPA1, IMPDH2, INTS3, INTS5, INTS6, IPO5, IPO7, IPO8, IPO9, IQGAP3, IRAK1, IRS4, ISCA1, ITGB1,
ITGB2, KARS1, KAT2A, KCTD12, KDM1A, KHSRP, KIF2A, KIF5A, KIF5B, KIF5C, KLC1, KLHDC2, KPNA2, KPNB1, KRT1, KRT14, KRT5, KRT9, KRTCAP2, KTN1, L3MBTL3, LAMP1, LANCL1, LARP1, LARS1,
LAS1L, LBR, LCP1, LDHA, LDHAL6A, LDHB, LETM1, LMAN1, LMAN2, LMBR1, LMNA, LONP1, LPCAT1, LPCAT2, LRPPRC, LRRC47, LRRC59, LRRC8C, LRRK2, LUC7L, LYPLAL1, M6PR, MAD2L1, MAGED2, MAIP1,
MALSU1, MAPK1, MAPK8IP2, MARS1, MATR3, MCAT, MCCC2, MCM2, MCM3, MCM4, MCM6, MCM7, MCU, MDN1, ME2, MED12, MED13, MED13L, MED14, MED15, MED16, MED17, MED20, MED23, MED24,
MED25, MED26, MED27, MED29, MED4, MED8, MED9, METTL17, MLF2, MLLT11, MMAB, MMS19, MMUT, MOGS, MON2, MOV10, MRM1, MRM3, MRPL1, MRPL10, MRPL11, MRPL12, MRPL13, MRPL14, MRPL15,
MRPL16, MRPL17, MRPL18, MRPL19, MRPL2, MRPL20, MRPL21, MRPL22, MRPL24, MRPL27, MRPL28, MRPL3, MRPL32, MRPL37, MRPL39, MRPL4, MRPL40, MRPL41, MRPL43, MRPL44, MRPL46, MRPL47, MRPL48, MRPL49, MRPL50,
MRPL51, MRPL54, MRPL55, MRPL58, MRPL9, MRPS10, MRPS11, MRPS14, MRPS15, MRPS16, MRPS17, MRPS18A, MRPS18B, MRPS2, MRPS21, MRPS22, MRPS23, MRPS24, MRPS25, MRPS26, MRPS27, MRPS28, MRPS30, MRPS31, MRPS34,
MRPS35, MRPS5, MRPS6, MRPS7, MRPS9, MRRF, MSH2, MSH5, MSH6, MTA2, MTDH, MTG1, MTHFD1L, MTHFD2, MTIF2, MTPAP, MTRES1, MTX1, MYBBP1A, MYH10, MYH9, MYL1, MYL12B, MYL6, MYLK2,
MYO1B, MYO1C, MYO1D, MYO1E, MYO1F, MYO6, NAP1L1, NAT1, NAT10, NCAPG, NCKAP1L, NCLN, NCSTN, NDUFA13, NDUFA5, NDUFA8, NDUFA9, NDUFAF3, NDUFAF4, NDUFB4, NDUFS1, NDUFS2, NDUFS3, NDUFS7, NDUFS8,
NDUFV1, NEK9, NGRN, NIBAN1, NIPSNAP1, NLRX1, NME4, NOA1, NOC2L, NOLC1, NOMO1, NOMO2, NOMO3, NONO, NOP58, NOTCH3, NPEPPS, NPLOC4, NRBF2, NRDC, NRF1, NSDHL, NSF, NSUN4, NTPCR,
NUCLEOLIN, NUMA1, NUP107, NUP133, NUP160, NUP188, NUP205, NUP210, NUP93, NUP98, OAT, OGDH, OGDHL, OLA1, OPLAH, OSBPL8, OTULINL, OXA1L, P4HB, PABPC1, PABPC3, PABPC4, PAICS, PARP1, PARS2,
PCBP1, PCBP2, PCCB, PCLO, PCNA, PCYOX1, PDCD6IP, PDHA1, PDHB, PDIA6, PDK3, PFKL, PFKP, PGAM5, PGAP1, PGM3, PGRMC1, PGRMC2, PHB1, PHB2, PHC2, PHGDH, PIK3C3, PIK3R4, PIKFYVE,
PKM, PLAA, PLIN3, PLOD1, PLS1, PLS3, PMM1, PMPCA, PMPCB, PNKD, PNPT1, POLD1, POLDIP2, POLG, POLR2A, POLR2B, POLR2H, POLRMT, POTEKP, PPA2, PPP1CA, PPP1CB, PPP1CC, PPP2CB, PPP2R1A,
PPP2R1B, PPP2R2A, PPP2R5C, PPP6C, PPT1, PRDX4, PRDX5, PRKACA, PRKACB, PRKAG1, PRKAR2A, PRKCD, PRKDC, PRMT1, PRMT5, PRORP, PRPF6, PRR4, PSMC3, PSMC4, PSMC5, PSMC6, PSMD1, PSMD11, PSMD12,
PSMD13, PSMD14, PSMD2, PSMD3, PSMD5, PSMD6, PSMD7, PTCD1, PTCD3, PTGES2, PTGS2, PTK2B, PTOV1, PTPN1, PTRH2, PUS1, PUSL1, PYCR1, PYCR2, PYGB, QARS, RAB10, RAB11A, RAB13, RAB14,
RAB1B, RAB21, RAB2A, RAB4A, RAB5B, RAB5C, RAB6A, RAB7A, RAB8A, RAC2, RACK1, RAD23A, RAD23B, RAI14, RANBP1, RANBP9, RARS1, RARS2, RB1, RBBP4, RBFA, RBM39, RBMX, RBSN, RC3H1,
RC3H2, RCC1L, RCN2, RDH11, RDH13, RFC1, RFC3, RFT1, RHOT1, RHOT2, RIF1, RNF167, RNF2, RNH1, RNPEP, RO60, RPL10A, RPL11, RPL12, RPL13, RPL14, RPL15, RPL17, RPL18, RPL19,
RPL21, RPL22, RPL23, RPL23A, RPL24, RPL26, RPL27, RPL29, RPL3, RPL35, RPL36, RPL4, RPL5, RPL6, RPL7, RPL8, RPLP0, RPLP1, RPLP2, RPN1, RPN2, RPS11, RPS14, RPS15A, RPS16,
RPS19, RPS2, RPS20, RPS23, RPS27, RPS27L, RPS28, RPS3, RPS3A, RPS4X, RPS4Y1, RPS5, RPS6, RPS6KA1, RPS6KA2, RPS6KA3, RPS7, RPS8, RPSA, RPUSD3, RPUSD4, RRM1, RTN4, RUBCN, RUBCNL,
RUVBL1, RUVBL2, SACM1L, SAMHD1, SARS2, SART3, SCAMP3, SCCPDH, SCD, SCFD1, SCFD2, SCO2, SCYL1, SDF4, SDHA, SEC22B, SEC23B, SEC61A1, SEC61A2, SEC61B, SEC63, SEH1L, SENP3, SERBP1, SERPINB8,
SERPINH1, SF3A1, SF3B2, SF3B3, SFMBT1, SFPQ, SFXN1, SFXN2, SFXN3, SFXN4, SH3BP1, SH3GLB1, SH3GLB2, SHMT2, SHOC2, SIGMAR1, SKP1, SLC16A1, SLC16A3, SLC1A5, SLC25A1, SLC25A10, SLC25A11, SLC25A12, SLC25A13,
SLC25A18, SLC25A22, SLC25A24, SLC25A3, SLC25A4, SLC25A5, SLC25A6, SLC27A4, SLC2A1, SLC37A4, SLC3A2, SLC7A5, SLFN5, SLIRP, SMAP1, SMARCA1, SMARCB1, SMC1A, SMC3, SMC4, SMPD4, SNRPF, SP1, SPAG5, SPTA1,
SPTLC1, SPTLC2, SQOR, SRP68, SRP72, SRPRA, SRPRB, SRSF2, SSBP1, SSR1, SSR3, SSR4, ST13, STAT2, STAT3, STIP1, STOML2, STT3A, STT3B, STUB1, STXBP2, SUCLA2, SUMO2, SUN2, SUPV3L1,
SURF4, SUZ12, SV2A, SYNCRIP, SYNGR1, SYNJ2BP, TAGLN2, TARS1, TARS2, TBC1D15, TBC1D7, TBCD, TCERG1, TCF7L2, TCOF1, TECPR1, TECR, TEFM, TELO2, TFAM, TFB1M, TFRC, THNSL1, THOC1, TIMM10,
TIMM21, TIMM23, TIMM50, TM9SF2, TM9SF4, TMED10, TMED2, TMED9, TMEM109, TMEM161A, TMEM205, TMEM33, TMLHE, TMPO, TMX1, TNFRSF1A, TNPO1, TNPO2, TNPO3, TNS2, TNXB, TOMM22, TOMM70, TOP1, TOR1AIP1,
TP53, TP53BP2, TPP1, TRABD, TRAFD1, TRAP1, TRIM23, TRIM28, TRIP13, TRMT10C, TRRAP, TRUB2, TSC1, TTC1, TTI1, TUBA1A, TUBA1B, TUBA1C, TUBA4A, TUBAL3, TUBB, TUBB1, TUBB2A, TUBB3, TUBB4A,
TUBB4B, TUBB6, TUBB8, TUBG1, TUFM, TWF1, TWNK, TXN, UBA1, UBA52, UBA7, UBC, UBE2C, UBE3C, UFL1, UMPS, UNC45A, UPF1, UQCRC1, UQCRC2, UQCRFS1, USP10, USP15, USP50, USP7,
UVRAG, VAC14, VAMP3, VAPA, VARS1, VARS2, VAT1, VCP, VDAC1, VDAC2, VDAC3, VIM, VPS35, VPS4A, WASF1, WASF2, WASHC5, WDR5, WDR77, WDR82, WIPI1, WRN, WRNIP1, XPO1, XPO4,
XPO5, XPO7, XPOT, XRCC4, XRCC5, XRCC6, YARS2, YBX1, YBX3, YME1L1, YTHDF2, YWHAB, YWHAE, YWHAG, YWHAQ, YWHAZ, ZBED4, ZC3H11A, ZCCHC3, ZMPSTE24, ZNF148, ZNF281, ZNF300, ZNG1F, ZWILCH,
ZWINT

Link: http://www.ncbi.nlm.nih.gov/gene/10939
